Organism: Drosophila melanogaster
Source: Alliance of Genome Resources disease annotations
Evidence codes: IEA electronic annotation

Associated genes (1):
- Polr1B (RNA polymerase I subunit B): implicated via orthology, IEA based on POLR1B (Hsa)

Disease: Treacher Collins syndrome 4
A Treacher Collins syndrome that is characterized by craniofacial dysmorphisms including downslanting palpebral fissures, malar and mandibular hypoplasia, and microtia and that has material basis in heterozygous mutation in the POLR1B gene on chromosome 2q14.
Identifier: DOID:0080792
Synonyms: POLR1B-RELATED CONDITION; TCS4
Parent terms: is a Treacher Collins syndrome
